cerulean cataract
Homo sapiens, GenCC gene-disease validity submissions

Identifier: MONDO:0020374

Genes (4):
- CRYGD (crystallin gamma D): supportive (autosomal dominant, Orphanet) PMID:12676897
- MIP (major intrinsic protein of lens fiber): supportive (autosomal dominant, Orphanet) PMID:21850180
- CRYBB2 (crystallin beta B2): supportive (autosomal dominant, Orphanet) PMID:9158139 PMID:19321936
- MAF (MAF bZIP transcription factor): supportive (autosomal dominant, Orphanet) PMID:16470690
